establishment of sister chromatid cohesion
Aspergillus nidulans FGSC A4, Gene Ontology annotations

The process in which the sister chromatids of a replicated chromosome become associated with each other during S phase.

Identifier: GO:0034085
Parent terms: is a cell cycle process; part of sister chromatid cohesion
Child terms with annotated genes: establishment of mitotic sister chromatid cohesion (2)
Aspect: biological process
Evidence codes: IBA biological aspect of ancestor; IEA electronic annotation

Genes annotated directly (1):
- chl1 (DNA helicase): involved in, IBA; IEA

Further genes annotated to more specific terms (2):
ANIA_02438, ANIA_07499
